Organism: Sus scrofa
Source: TISSUES (Jensen lab), knowledge channel; confidence from 1 to 5
Aspect: BrendaTissueOBO

Genes annotated directly: confidence 4, UniProtKB-RC (6):
ICMT RPL22 SAL1 FUT2 CAT TNC

Term: submandibular gland
One of the three chief, paired salivary glands, predominantly serous, lying partly above and partly below the posterior half of the base of the mandible.
Identifier: BTO:0001316
Parent terms: is a salivary gland
